Organism: Mus musculus
Source: Gene Ontology annotations
Aspect: biological process
Evidence codes: IMP mutant phenotype

Genes annotated directly (1):
- Npr2 (natriuretic peptide receptor 2): involved in, IMP PMID:25473838

GO term: vestibulocochlear nerve maturation
A developmental process, independent of morphogenetic (shape) change, that is required for the vestibulocochlear nerve to attain its fully functional state. This sensory nerve innervates the membranous labyrinth of the inner ear. The vestibular branch innervates the vestibular apparatus that senses head position changes relative to gravity. The auditory branch innervates the cochlear duct, which is connected to the three bony ossicles which transduce sound waves into fluid movement in the cochlea.
Identifier: GO:0021647
Parent terms: is a cranial nerve maturation; part of vestibulocochlear nerve development
